S-(hydroxymethyl)glutathione dehydrogenase (NAD+) activity
Bos taurus, Gene Ontology annotations

Catalysis of the reaction: S-(hydroxymethyl)glutathione + NAD+ = S-formylglutathione + NADH + H+.

Identifier: GO:0106322
Parent terms: is a S-(hydroxymethyl)glutathione dehydrogenase [NAD(P)+] activity
Aspect: molecular function
Evidence codes: IEA electronic annotation; ISS sequence or structural similarity

Genes annotated directly (1):
- ADH5 (alcohol dehydrogenase 5 (class III), chi polypeptide): enables, ISS; IEA
